Disease: NTHL1-related polyposis
Species: Homo sapiens
Database: Orphanet rare diseases and associated genes
Identifier: ORPHA:454840
Parent terms: is a Intestinal polyposis syndrome

Associated genes (1):
- NTHL1 (nth like DNA glycosylase 1): disease-causing germline mutation(s) (loss of function), PMID:25938944 PMID:26559593
